pronephric duct opening
Danio rerio, ZFIN single-gene phenotypes, by affected structure or process

The juncture where the pronephric ducts empty into the cloaca.

Identifier: ZFA:0001055
Synonyms: pronephric duct openings
Parent terms: is a anatomical entity; is a anatomical space; part of pronephric duct; part of cloacal chamber
Aspect: zebrafish anatomy

Genes whose perturbation gives this phenotype (7):
- smo (smoothened, frizzled class receptor): (decreased amount) smo<hi1640Tg/hi1640Tg> ZDB-PUB-161120-14
- dstyk (dual serine/threonine and tyrosine protein kinase): (closed) AB/TU + MO1-dstyk ZDB-PUB-130729-8
- bnc2 (basonuclin zinc finger protein 2): (obstructed) AB/TL + MO1-bnc2 ZDB-PUB-190507-29; (obstructed) li1Tg + MO1-bnc2 ZDB-PUB-190507-29; (obstructed) AB/TL + CRISPR3-bnc2 ZDB-PUB-190507-29; 1 more
- bmp4 (bone morphogenetic protein 4): (closed) bmp4<st72/st72> ZDB-PUB-070806-2
- dis3l2 (DIS3 like 3'-5' exoribonuclease 2): (morphology) WT + MO2-dis3l2 ZDB-PUB-131121-3; (morphology) WT + MO1-dis3l2 ZDB-PUB-131121-3
- pkd2 (polycystic kidney disease 2): (decreased size) WT + MO5-pkd2 ZDB-PUB-060906-19
- cdh17 (cadherin 17, LI cadherin (liver-intestine)): (structure) WT + MO1-cdh17 ZDB-PUB-020618-7; (structure) WT + MO2-cdh17 ZDB-PUB-020618-7
